# ciliary basal body organization

Organism: Drosophila melanogaster
Source: Gene Ontology annotations
Aspect: biological process
Evidence codes: IBA biological aspect of ancestor; IDA direct assay; IGI genetic interaction; IMP mutant phenotype

A process that is carried out at the cellular level which results in the assembly, arrangement of constituent parts, or disassembly of a ciliary basal body, a short cylindrical array of microtubules and associated proteins found at the base of a eukaryotic cilium (also called flagellum).

Genes annotated directly (9):
- Root (Rootletin): involved in, IMP PMID:26140210
- ana3 (anastral spindle 3): involved in, IMP PMID:19948479; IBA
- ana1 (anastral spindle 1): involved in, IMP PMID:19293139
- Cep135 (Centrosomal protein 135kDa): involved in, IMP PMID:19321663; IMP PMID:30013109
- Cp110 (Centriolar coiled coil protein 110kDa): involved in, IBA
- Sas-6 (Spindle assembly abnormal 6): involved in, IGI with ana2 PMID:30013109; IMP PMID:30013109
- Cby (Chibby): involved in, IMP PMID:22508513
- yuri (yuri gagarin): involved in, IDA PMID:18477609
- ana2 (anastral spindle 2): involved in, IGI with Sas-6 PMID:30013109; IMP PMID:30013109

Identifier: GO:0032053
Parent terms: is a microtubule organizing center organization; is a cilium organization
